ERKs are inactivated
Rattus norvegicus, Reactome, Enrichment Map gene sets

Identifier: 10185065
Note: members projected from human orthologs

Genes (13):
- Dusp7 (dual specificity phosphatase 7)
- Mapk3 (mitogen activated protein kinase 3)
- Mapk7 (mitogen-activated protein kinase 7)
- Dusp6 (dual specificity phosphatase 6)
- Vrk3 (VRK serine/threonine kinase 3)
- Ppp2r1a (protein phosphatase 2 scaffold subunit A alpha)
- Dusp3 (dual specificity phosphatase 3)
- Ppp2cb (protein phosphatase 2 catalytic subunit beta)
- Ppp2r1b (protein phosphatase 2 scaffold subunit A beta)
- Ppp2ca (protein phosphatase 2 catalytic subunit alpha)
- Mapk1 (mitogen activated protein kinase 1)
- Ppp2r5d (protein phosphatase 2, regulatory subunit B', delta)
- Dusp4 (dual specificity phosphatase 4)
